Legionella pneumophila str. Corby: curated Gene Ontology annotations
Source: UniProt-GOA
Evidence codes: ISS sequence or structural similarity

(S)-2-(5-amino-1-(5-phospho-D-ribosyl)imidazole-4-carboxamido) succinate lyase (fumarate-forming) activity (molecular function, GO:0070626)
- purB (Adenylosuccinate lyase): enables, ISS

N6-(1,2-dicarboxyethyl)AMP AMP-lyase (fumarate-forming) activity (molecular function, GO:0004018)
- purB: enables, ISS

protein homodimerization activity (molecular function, GO:0042803)
- hemF (Oxygen-dependent coproporphyrinogen-III oxidase): enables, ISS
